# developmental and epileptic encephalopathy 38

Organism: Rattus norvegicus
Source: Rat Genome Database disease ontology annotations
Evidence codes: ISO sequence orthology

A developmental and epileptic encephalopathy characterized by onset of seizures between 4 and 7 months of age, severely impaired global development, hypotonia with poor head control, and visual inattention that has material basis in homozygous or compound heterozygous mutation in the ARV1 gene on chromosome 1q42.

Genes annotated directly (1):
- Arv1 (ARV1 fatty acid homeostasis modulator): ISO from OMIM; ISO from ClinVar PMID:25741868

Identifier: DOID:0080417
Synonyms: DEE38; early infantile epileptic encephalopathy 38; EIEE38; glycosylphosphatidylinositol biosynthesis defect 23; GPIBD23
Parent terms: is a early infantile epileptic encephalopathy; is a autosomal recessive disease; is a developmental and epileptic encephalopathy; is a Glycosylphosphatidylinositol Deficiency
